Organism: Homo sapiens
Source: DisGeNET, all sources
Class: Anatomical Abnormality

Score 0.3 or more (2):
- PIGB (phosphatidylinositol glycan anchor biosynthesis class B)
- FBXW11 (F-box and WD repeat domain containing 11)

Score 0.1 to 0.3 (3):
MMP13, THAP1, CDC73

Score below 0.1, mostly text-mined (4):
- UBE3A (ubiquitin protein ligase E3A)
- PICK1 (protein interacting with PRKCA 1)
- ZPBP (zona pellucida binding protein)
- SEPTIN12 (septin 12)

Disease: Abnormality of the head
UMLS: C4021812
